Organism: Mus musculus
Source: Alliance of Genome Resources curated wild-type expression
Aspect: anatomical structure

Genes expressed here (111):
- Abl1 (Abl proto-oncogene 1, non-receptor tyrosine kinase): (TS20, RT-PCR) PMID:27709293
- Acvr1 (activin A receptor, type 1): (TS20, RNA in situ) PMID:33217406
- Adgre1 (adhesion G protein-coupled receptor E1): (TS21, immunohistochemistry) PMID:10075839
- Adra2a (adrenergic receptor, alpha 2a): (TS22, RNA in situ) PMID:9415717; (TS21, RNA in situ) PMID:9415717; 1 more
- Aldh1a2 (aldehyde dehydrogenase family 1, subfamily A2): (TS21, RNA in situ) PMID:25861444; (TS21, RNA in situ) PMID:15944189; 6 more
- Amer1 (APC membrane recruitment 1): (TS22, RNA in situ) PMID:20503382
- Anxa5 (annexin A5): (TS21, RT-PCR) PMID:27709293
- Anxa8 (annexin A8): (TS20, RNA in situ) PMID:15733672
- Atoh8 (atonal bHLH transcription factor 8): (TS20, RNA in situ) PMID:25578518
- Avil (advillin): (TS20, knock-in reporter) PMID:18160648
- Bad (BCL2-associated agonist of cell death): (TS21, RT-PCR) PMID:27709293
- Bag1 (BCL2-associated athanogene 1): (TS21, RNA in situ) PMID:11804787; (TS20, RNA in situ) PMID:11804787; 1 more
- Bcl2 (B cell leukemia/lymphoma 2): (TS21, immunohistochemistry) PMID:8030757; (TS20, immunohistochemistry) PMID:8030757
- Bid (BH3 interacting domain death agonist): (TS21, RT-PCR) PMID:27709293
- Bmp2 (bone morphogenetic protein 2): (TS20, RNA in situ) PMID:9671585; (TS20, RNA in situ) PMID:15342482; 2 more
- Bmp4 (bone morphogenetic protein 4): (TS21, RNA in situ) PMID:20043884
- Bmp7 (bone morphogenetic protein 7): (TS21, RNA in situ) PMID:20043884; (TS21, RNA in situ) PMID:15342482; 1 more
- Casp14 (caspase 14): (TS20, RT-PCR) PMID:27709293
- Casp3 (caspase 3): (TS21, immunohistochemistry) PMID:27709293
- Casp4 (caspase 4, apoptosis-related cysteine peptidase): (TS20, RT-PCR) PMID:27709293
- Casp8 (caspase 8): (TS21, immunohistochemistry) PMID:27709293; (TS22, immunohistochemistry) PMID:27709293; 2 more
- Casp9 (caspase 9): (TS21, immunohistochemistry) PMID:27709293
- Cd40 (CD40 antigen): (TS21, RT-PCR) PMID:27709293; (TS20, RT-PCR) PMID:27709293
- Cdh5 (cadherin 5): (TS21, RNA in situ) PMID:30225906
- Cdk5 (cyclin dependent kinase 5): (TS22, RNA in situ) PMID:9438340; (TS22, immunohistochemistry) PMID:9438340
- Chuk (conserved helix-loop-helix ubiquitous kinase): (TS21, RNA in situ) PMID:10195896
- Cideb (cell death-inducing DNA fragmentation factor, alpha subunit-like effector B): (TS21, RT-PCR) PMID:27709293
- Col3a1 (collagen, type III, alpha 1): (TS20, RNA in situ) PMID:15733672
- Ctsb (cathepsin B): (TS21, RNA in situ) PMID:16987511
- Cyp26b1 (cytochrome P450, family 26, subfamily b, polypeptide 1): (TS21, RNA in situ) PMID:25861444
- Daam1 (dishevelled associated activator of morphogenesis 1): (TS20, RNA in situ) PMID:15533824
- Dapk1 (death associated protein kinase 1): (TS21, RT-PCR) PMID:27709293; (TS20, RT-PCR) PMID:27709293
- Dhrs3 (dehydrogenase/reductase 3): (TS22, RNA in situ) PMID:24733397; (TS20, RNA in situ) PMID:24733397
- Erg (ETS transcription factor): (TS23, RNA in situ) PMID:10704859
- Fas (Fas cell surface death receptor): (TS20, RT-PCR) PMID:27709293; (TS21, immunohistochemistry) PMID:27709293; 2 more
- Fasl (Fas ligand): (TS20, immunohistochemistry) PMID:27709293; (TS21, immunohistochemistry) PMID:27709293
- Fgf20 (fibroblast growth factor 20): (TS20, RNA in situ) PMID:11900978
- Fgf8 (fibroblast growth factor 8): (TS20, RNA in situ) PMID:23913870
- Fhl1 (four and a half LIM domains 1): (TS20, RNA in situ) PMID:15733672
- Fstl1 (follistatin-like 1): (TS20, RNA in situ) PMID:15733672
- Gas2 (growth arrest specific 2): (TS20, RNA in situ) PMID:15733672
- Gdf5 (growth differentiation factor 5): (TS20, RNA in situ) PMID:9012517
- Glis3 (GLIS family zinc finger 3): (TS20, RNA in situ) PMID:14500813
- Grk2 (G protein-coupled receptor kinase 2): (TS20, RNA in situ) PMID:11044616
- Hes1 (hes family bHLH transcription factor 1): (TS20, RNA in situ) PMID:19609448
- Hmgn1 (high mobility group nucleosomal binding domain 1): (TS20, RNA in situ) PMID:16382150
- Hoxa11 (homeobox A11): (TS21, knock-in reporter) PMID:18942146
- Hoxa13 (homeobox A13): (TS20, knock-in reporter) PMID:15342482; (TS21, RNA in situ) PMID:10075839; 1 more
- Hoxd11 (homeobox D11): (TS21, RNA in situ) PMID:10075839
- Hoxd12 (homeobox D12): (TS21, RNA in situ) PMID:10075839
- Hoxd13 (homeobox D13): (TS21, RNA in situ) PMID:10075839
- Id2 (inhibitor of DNA binding 2): (TS21, RNA in situ) PMID:20059953; (TS20, RNA in situ) PMID:20059953
- Id3 (inhibitor of DNA binding 3): (TS21, RNA in situ) PMID:20059953; (TS20, RNA in situ) PMID:20059953; 1 more
- Ifit1 (interferon-induced protein with tetratricopeptide repeats 1): (TS20, RNA in situ) PMID:15733672
- Igf1 (insulin-like growth factor 1): (TS20, RNA in situ) PMID:9685224; (TS22, RNA in situ) PMID:9685224
- Igf1r (insulin-like growth factor I receptor): (TS21, RNA in situ) PMID:9685224
- Igfbp2 (insulin-like growth factor binding protein 2): (TS22, RNA in situ) PMID:9685224; (TS21, RNA in situ) PMID:10926090
- Igfbp3 (insulin-like growth factor binding protein 3): (TS20, RNA in situ) PMID:9685224; (TS22, RNA in situ) PMID:9685224
- Igfbp4 (insulin-like growth factor binding protein 4): (TS20, RNA in situ) PMID:15733672; (TS20, RNA in situ) PMID:9685224; 2 more
- Igfbp5 (insulin-like growth factor binding protein 5): (TS21, RNA in situ) PMID:9685224; (TS22, RNA in situ) PMID:10926090
- Irx3 (Iroquois related homeobox 3): (TS22, RNA in situ) PMID:20408909; (TS21, RNA in situ) PMID:20408909
- Irx4 (Iroquois homeobox 4): (TS20, RNA in situ) PMID:20408909; (TS21, RNA in situ) PMID:20408909
- Irx5 (Iroquois homeobox 5): (TS20, RNA in situ) PMID:20408909; (TS22, RNA in situ) PMID:20408909; 1 more
- Irx6 (Iroquois homeobox 6): (TS21, RNA in situ) PMID:20408909; (TS21, RNA in situ) PMID:11335133; 2 more
- Kmt2c (lysine (K)-specific methyltransferase 2C): (TS20, RNA in situ) PMID:16459028
- Lamp1 (lysosomal-associated membrane protein 1): (TS20, immunohistochemistry) PMID:10909902; (TS21, immunohistochemistry) PMID:10909902; 2 more
- Lhx9 (LIM homeobox protein 9): (TS24, RNA in situ) PMID:9880598
- Limk1 (LIM domain kinase 1): (TS20, immunohistochemistry) PMID:21167960; (TS21, immunohistochemistry) PMID:21167960
- Lmo7 (LIM domain only 7): (TS21, RNA in situ) PMID:19035355
- Lmx1b (LIM homeobox transcription factor 1 beta): (TS21, RNA in situ) PMID:9362463
- Lrrk2 (leucine-rich repeat kinase 2): (TS22, RNA in situ) PMID:20403420
- Meis2 (Meis homeobox 2): (TS22, RNA in situ) PMID:25861444; (TS21, RNA in situ) PMID:25861444
- Mmp11 (matrix metallopeptidase 11): (TS21, RNA in situ) PMID:10075839
- Msx1 (msh homeobox 1): (TS21, RNA in situ) PMID:10075839; (TS20, RNA in situ) PMID:16434237; 3 more
- Msx2 (msh homeobox 2): (TS20, RNA in situ) PMID:12413903; (TS20, RNA in situ) PMID:10075839; 4 more
- Naip1 (NLR family, apoptosis inhibitory protein 1): (TS20, RT-PCR) PMID:27709293
- Nod1 (nucleotide-binding oligomerization domain containing 1): (TS21, RT-PCR) PMID:27709293; (TS20, RT-PCR) PMID:27709293
- Nr2f1 (nuclear receptor subfamily 2, group F, member 1): (TS20, RNA in situ) PMID:15944189
- Ofd1 (OFD1, centriole and centriolar satellite protein): (TS20, RNA in situ) PMID:20920500
- Osr1 (odd-skipped related transcription factor 1): (TS20, RNA in situ) PMID:16554187; (TS20, RNA in situ) PMID:10473132
- Pbx3 (pre B cell leukemia homeobox 3): (TS20, RNA in situ) PMID:16434237
- Pcsk6 (proprotein convertase subtilisin/kexin type 6): (TS20, RNA in situ) PMID:9291583
- Prrx2 (paired related homeobox 2): (TS22, RNA in situ) PMID:1680375
- Rarb (retinoic acid receptor, beta): (TS20, RNA in situ) PMID:9106168; (TS22, RNA in situ) PMID:9106168; 1 more
- Rdh10 (retinol dehydrogenase 10 (all-trans)): (TS22, RNA in situ) PMID:24733397; (TS23, RNA in situ) PMID:21267068; 2 more
- Ripk1 (receptor (TNFRSF)-interacting serine-threonine kinase 1): (TS20, RT-PCR) PMID:27709293
- Rras2 (RAS oncogene related 2): (TS21, knock-in reporter) PMID:22535521
- Rspo3 (R-spondin 3): (TS20, RNA in situ) PMID:17035101; (TS20, RNA in situ) PMID:16963017
- S1pr1 (sphingosine-1-phosphate receptor 1): (TS20, RNA in situ) PMID:18924241
- S1pr2 (sphingosine-1-phosphate receptor 2): (TS20, RNA in situ) PMID:18924241
- S1pr3 (sphingosine-1-phosphate receptor 3): (TS20, RNA in situ) PMID:18924241
- Sall1 (spalt like transcription factor 1): (TS20, RNA in situ) PMID:11404093; (TS21, RNA in situ) PMID:11231076
- Sgca (sarcoglycan, alpha (dystrophin-associated glycoprotein)): (TS20, RNA in situ) PMID:25091331; (TS21, RNA in situ) PMID:25091331
- Sgk1 (serum/glucocorticoid regulated kinase 1): (TS21, RNA in situ) PMID:15944189; (TS20, RNA in situ) PMID:15944189
- Ski (ski proto-oncogene): (TS20, RNA in situ) PMID:12435627
- Skil (SKI-like proto-oncogene): (TS20, RNA in situ) PMID:12435627
- Slc8a1 (solute carrier family 8 (sodium/calcium exchanger), member 1): (TS22, knock-in reporter) PMID:11344090
- Slit2 (slit guidance ligand 2): (TS21, RNA in situ) PMID:10349621; (TS21, RNA in situ) PMID:10433822; 1 more
- Snai2 (snail family zinc finger 2): (TS21, RNA in situ) PMID:9671584
- Sned1 (sushi, nidogen and EGF-like domains 1): (TS20, RNA in situ) PMID:15162516
- Tbx3 (T-box 3): (TS21, RNA in situ) PMID:22535523
- Tmem121 (transmembrane protein 121): (TS20, RNA in situ) PMID:12204283
- Tnfrsf1a (tumor necrosis factor receptor superfamily, member 1a): (TS21, RT-PCR) PMID:27709293
- Tnfsf12 (tumor necrosis factor (ligand) superfamily, member 12): (TS20, RT-PCR) PMID:27709293
- Traf3 (TNF receptor-associated factor 3): (TS20, RT-PCR) PMID:27709293
- Trp63 (transformation related protein 63): (TS21, RT-PCR) PMID:27709293; (TS20, RT-PCR) PMID:27709293
- Trp73 (transformation related protein 73): (TS20, RT-PCR) PMID:27709293; (TS21, RT-PCR) PMID:27709293
- Tshz2 (teashirt zinc finger family member 2): (TS21, RNA in situ) PMID:10704881
- Usp9x (ubiquitin specific peptidase 9, X chromosome): (TS20, RNA in situ) PMID:9178254
- Vcan (versican): (TS21, immunohistochemistry) PMID:29222454
- Vim (vimentin): (TS21, immunohistochemistry) PMID:11514563

Further genes annotated to more specific terms (59):
- Akr1a1 (aldo-keto reductase family 1, member A1)
- Angpt2 (angiopoietin 2)
- Bambi (BMP and activin membrane-bound inhibitor)
- Ccn1 (cellular communication network factor 1)
- Ccn4 (cellular communication network factor 4)
- Creb5 (cAMP responsive element binding protein 5)
- Ctnnb1 (catenin beta 1)
- Dach1 (dachshund family transcription factor 1)
- Dbx2 (developing brain homeobox 2)
- Dcc (DCC netrin 1 receptor)
- Dkk1 (dickkopf WNT signaling pathway inhibitor 1)
- Dkk2 (dickkopf WNT signaling pathway inhibitor 2)
- Dll1 (delta like canonical Notch ligand 1)
- Dync1i2 (dynein cytoplasmic 1 intermediate chain 2)
- Galnt9 (polypeptide N-acetylgalactosaminyltransferase 9)
- Gas1 (growth arrest specific 1)
- Gdf11 (growth differentiation factor 11)
- Gli2 (GLI-Kruppel family member GLI2)
- Gli3 (GLI-Kruppel family member GLI3)
- Has1 (hyaluronan synthase 1)
- Has2 (hyaluronan synthase 2)
- Has3 (hyaluronan synthase 3)
- Hoxa5 (homeobox A5)
- Itih5 (inter-alpha-trypsin inhibitor, heavy chain 5)
- Jazf1 (JAZF zinc finger 1)
- Klf6 (Kruppel-like transcription factor 6)
- Klhl5 (kelch-like 5)
- Lpl (lipoprotein lipase)
- Lrrtm1 (leucine rich repeat transmembrane neuronal 1)
- Lsamp (limbic system-associated membrane protein)
- Mkks (McKusick-Kaufman syndrome)
- Ndrg3 (N-myc downstream regulated gene 3)
- Negr1 (neuronal growth regulator 1)
- Nell2 (NEL-like 2)
- Pam (peptidylglycine alpha-amidating monooxygenase)
- Plpp3 (phospholipid phosphatase 3)
- Por (cytochrome p450 oxidoreductase)
- Prickle1 (prickle planar cell polarity protein 1)
- Rara (retinoic acid receptor, alpha)
- Ror2 (receptor tyrosine kinase-like orphan receptor 2)
- Slit3 (slit guidance ligand 3)
- Tbx2 (T-box 2)
- Tbx5 (T-box 5)
- Tmem119 (transmembrane protein 119)
- Tmem26 (transmembrane protein 26)
- Trem2 (triggering receptor expressed on myeloid cells 2)
- Tshz1 (teashirt zinc finger family member 1)
- Ube2i (ubiquitin-conjugating enzyme E2I)
- Unc13c (unc-13 homolog C)
- Unc5b (unc-5 netrin receptor B)
- Unc5c (unc-5 netrin receptor C)
- Wif1 (Wnt inhibitory factor 1)
- Wnt2b (wingless-type MMTV integration siteWNT)
- Wnt4 (WNT family member 4)
- Wnt5a (WNT family member 5A)
- Wnt6 (WNT family member 6)
- Wrnip1 (Werner helicase interacting protein 1)
- Wt1 (WT1 transcription factor)
- Zic5 (zinc finger protein of the cerebellum 5)

Structure: forelimb interdigital region
Identifier: EMAPA:32651
Parent terms: is a limb interdigital region; part of hand
Child terms with annotated genes: interdigital region between forelimb digits 1 and 2 (18); interdigital region between forelimb digits 2 and 3 (18); interdigital region between forelimb digits 3 and 4 (16); interdigital region between forelimb digits 4 and 5 (15); forelimb interdigital region epithelium (2); forelimb interdigital region mesenchyme (68); forelimb interdigital region skin (3)
